microRNA set: Immune Response
Species: Homo sapiens
Database: miEAA, TAM Function precursor

microRNAs (92):
hsa-let-7g hsa-let-7i hsa-mir-100 hsa-mir-101-1 hsa-mir-101-2 hsa-mir-103a-1 hsa-mir-103a-2 hsa-mir-103b-1 hsa-mir-103b-2 hsa-mir-105-1 hsa-mir-105-2 hsa-mir-107 hsa-mir-125b-1 hsa-mir-125b-2 hsa-mir-126 hsa-mir-1260a hsa-mir-1260b hsa-mir-127 hsa-mir-132 hsa-mir-140 hsa-mir-143 hsa-mir-146a hsa-mir-146b hsa-mir-147a hsa-mir-147b
hsa-mir-148a hsa-mir-150 hsa-mir-155 hsa-mir-15a hsa-mir-16-1 hsa-mir-16-2 hsa-mir-17 hsa-mir-181a-1 hsa-mir-181a-2 hsa-mir-181b-1 hsa-mir-181b-2 hsa-mir-181c hsa-mir-181d hsa-mir-185 hsa-mir-186 hsa-mir-18a hsa-mir-192 hsa-mir-196a-1 hsa-mir-196a-2 hsa-mir-196b hsa-mir-199a-1 hsa-mir-199a-2 hsa-mir-199b hsa-mir-19a hsa-mir-19b-1
hsa-mir-19b-2 hsa-mir-200b hsa-mir-200c hsa-mir-203a hsa-mir-203b hsa-mir-20a hsa-mir-21 hsa-mir-210 hsa-mir-217 hsa-mir-22 hsa-mir-223 hsa-mir-25 hsa-mir-27a hsa-mir-27b hsa-mir-2909 hsa-mir-29a hsa-mir-29b-2 hsa-mir-30a hsa-mir-31 hsa-mir-320a hsa-mir-326 hsa-mir-328 hsa-mir-338 hsa-mir-342 hsa-mir-34c
hsa-mir-362 hsa-mir-370 hsa-mir-424 hsa-mir-4498 hsa-mir-486-1 hsa-mir-486-2 hsa-mir-500a hsa-mir-532 hsa-mir-590 hsa-mir-892b hsa-mir-9-1 hsa-mir-9-2 hsa-mir-9-3 hsa-mir-92a-1 hsa-mir-92a-2 hsa-mir-93 hsa-mir-98
